GO term: CC tRNA cytidylyltransferase activity
Species: Arabidopsis thaliana
Database: Gene Ontology annotations
Description: Catalysis of the reaction: a tRNA precursor + CTP = a tRNA with a 3' CC end + 2 diphosphate.
Identifier: GO:0052927
Synonyms: CC-adding tRNA nucleotidyltransferase activity; CTP:tRNA cytidylyltransferase activity
Parent terms: is a cytidylyltransferase activity; is a catalytic activity, acting on a tRNA
Aspect: molecular function
Evidence codes: IBA biological aspect of ancestor

Genes annotated directly (1):
- AT1G22660 (Polynucleotide adenylyltransferase family protein): enables, IBA
